Tonsil-L1-Cycling Follicular Dendritic
Homo sapiens, Enrichr library Azimuth 2023

Set type: marker genes of a cell type
Resource: https://azimuth.hubmapconsortium.org/

Genes (9):
C1QBP, CXCL14, ERH, MIF, NPM1, POLR2I, PRMT1, RPLP0, YBX1
